GO term: lipid droplet disassembly
Species: Candida albicans SC5314
Database: Gene Ontology annotations
Description: The disaggregation of a lipid particle into its constituent components.
Identifier: GO:1905691
Synonyms: adiposome disassembly; lipid body disassembly; lipid droplet reserve breakdown; lipid particle disassembly
Parent terms: is a lipid droplet organization; is a organelle disassembly
Aspect: biological process
Evidence codes: IMP mutant phenotype

Genes annotated directly (1):
- VIP1: acts upstream of or within, IMP PMID:40632143
